Organism: Homo sapiens
Source: DSigDB
Evidence: text mining of abstracts

Genes named with it (1):
- CASP3 (caspase 3): PMID 20651359, 22785533, 22785533, 23993850, 23143780

Compound: Photofrin
